decreased DNA topoisomerase type I activity
Schizosaccharomyces pombe, PomBase single-locus phenotype annotations

A molecular function phenotype in which the observed rate of DNA topoisomerase type I activity is decreased.

Identifier: FYPO:0002035
Synonyms: reduced DNA topoisomerase type I activity
Parent terms: is a decreased catalytic activity; is a abnormal DNA topoisomerase type I activity

Genes whose perturbation gives this phenotype (1):
- top1 (DNA topoisomerase I): top1-710 (unknown, Not assayed or wild type, Enzyme assay data) PMID:6090122; top1-1386 (unknown, Not assayed or wild type, Enzyme assay data) PMID:6090122
